Nol3
Mus musculus, miEAA, miRTarBase mature

microRNAs (6):
- mmu-miR-712-5p
- mmu-miR-674-5p
- mmu-miR-343
- mmu-miR-384-3p
- mmu-miR-3072-3p
- mmu-miR-3473d
